# GO0061298 retina vasculature development in camera type eye

Organism: Homo sapiens
Source: miEAA, miRWalk GO mature

microRNAs (42):
hsa-let-7b-5p, hsa-miR-100-5p, hsa-miR-101-3p, hsa-miR-103a-3p, hsa-miR-106b-3p, hsa-miR-107, hsa-miR-124-3p, hsa-miR-128-3p, hsa-miR-129-5p, hsa-miR-130a-3p, hsa-miR-138-5p, hsa-miR-140-3p, hsa-miR-140-5p, hsa-miR-141-3p, hsa-miR-17-5p, hsa-miR-181c-5p, hsa-miR-18a-5p, hsa-miR-192-5p, hsa-miR-194-5p, hsa-miR-199b-5p, hsa-miR-19a-3p, hsa-miR-19b-3p, hsa-miR-200c-3p, hsa-miR-20a-5p, hsa-miR-20b-5p,
hsa-miR-21-5p, hsa-miR-215-5p, hsa-miR-221-3p, hsa-miR-224-5p, hsa-miR-26b-5p, hsa-miR-27b-3p, hsa-miR-302c-3p, hsa-miR-335-5p, hsa-miR-33a-5p, hsa-miR-340-5p, hsa-miR-34a-5p, hsa-miR-424-5p, hsa-miR-519c-3p, hsa-miR-7-5p, hsa-miR-92a-3p, hsa-miR-93-3p, hsa-miR-93-5p
